Set: GOBP_INTERLEUKIN_10_PRODUCTION
Species: Homo sapiens
Database: MSigDB 2026.2.Hs, GO biological process
Description: interleukin-10 production
Exact source: GO:0032613

Members (60):
AGER, BTK, CD274, CD28, CD40LG, CD46, CD47, CLEC7A, DLL1, EBI3, F2RL1, FCGR2B, FOXP3, HLA-DRB1, HMGB1, HSPD1, IL12B, IL13, IL23A, IL23R, IL27, IL27RA, IL4, IL6, IL6ST,
INAVA, IRF4, ISG15, JAK3, LGALS9, LILRA5, LILRB1, LILRB4, MIR106A, MIR145, MIR194-1, MIR98, MIRLET7C, NOD2, PDCD1LG2, PIBF1, PLCG2, PRKCZ, PYCARD, RAD21, RBM47, STAT3, SYK, THBS1, TIGIT,
TLR4, TLR9, TNFRSF21, TNFSF4, TREM2, TRIB2, TSLP, TYROBP, VSIR, XCL1
